Organism: Caenorhabditis elegans
Source: Gene Ontology annotations
Aspect: molecular function
Evidence codes: IEA electronic annotation

Genes annotated directly: enables, IEA (5):
F40F4.7, F54E7.9, F30F8.10, natc-2, natb-1

GO term: protein N-terminal-methionine acetyltransferase activity
Catalysis of the reaction: acetyl-CoA + N-terminal L-methionyl-[protein] = CoA + H+ + N-terminal N(alpha)-acetyl-L-methionyl-[protein].
Identifier: GO:0120518
Synonyms: peptide-methionine-alpha-N-acetyltransferase activity
Parent terms: is a protein-N-terminal amino-acid acetyltransferase activity
